Transcription factor: ZNF704 (zinc finger protein 704)
Species: Homo sapiens
Database: ChEA3 tissue library, colon
Content: genes co-expressed with the factor in samples of this tissue

Co-expressed genes (300):
PDZD2, DLG1, MYH7B, TBXT, FGF3, KRT74, LIMS4, CD8B2, SHOC1, UROC1, KCNJ5, AC090018.1, CRYGN, MRPS36P5, ANO4, PASD1, CHRND, NELL2, EN2, SCN5A, DOCK9, RBP1, ALK, KRIT1, DKK4,
BTG4, KRT23, GSX1, CEP112, RP11-69M1.1, MYMK, SRPK2, MUCL1, LRRC37A16P, ERVMER34-1, RP11-485B17.5, SP5, RP11-19J5.1, PDE4D, PSG1, PADI3, NIPBL, ALMS1, CST9, PPP1R9A, STRA6, ABLIM1, AC087762.1, CHD6, KRT83,
VPS8, FGF20, VPS13D, EXOC4, WNT6, SYNE2, AOPEP, GLI3, DUXAP2, SMC5, RASGRF1, SYK, PAWR, CEACAMP7, ADAMTSL2, DOCK1, ATP6AP1L, PTAR1, ZDHHC23, PRR9, PSG10P, CNPY1, ZDHHC9, S100A3, OR7E163P,
POLA1, TBL1XR1, GPX5, ARHGEF12, PPFIBP1, RASL11B, RALGAPA1, SIK2, APCDD1, AMOT, STRN, NSD1, CUL4B, AKAP9, TRIO, VWA8, ATRX, DMXL1, ASH1L, CLSTN2, DNAJC13, MYO10, AFDN, NDUFS1, HUNK,
TNP1, BLTP1, PHF3, DGKH, DBH, SMIM10, BPTF, SETD2, NF1, CEP68, SMCO2, NGFR, KDM5A, ERCC6L2, DENND11, PSG11, OPA1, SCAF11, HUWE1, INVS, FAM199X, BIRC6, IMPDH1P4, ATP11C, ATF7IP,
USP34, ARID2, ZBTB38, SCAF8, FRYL, DICER1, RP11-666A20.3, CPLANE1, ECPAS, RP13-77O11.11, UBN2, KTN1, BCOR, ARFGEF1, MYO9A, AP1S2, NSD3, THOC2, VPS54, SPATA19, WFDC9, SYNJ2, OCRL, USP47, DYNC1H1,
COL9A3, PCM1, SMC4, GARRE1, MED13, ADRA2C, CDC42BPA, EXPH5, NKD1, PURA, PAM, SLC6A18, SPTBN1, ATG2B, MTOR, NCOR1, MACF1, SETX, PSG8, TASOR, CHD9, ACTN1, MBD3L1, ASB4, MAGI1,
RERE, ASXL2, RALGAPB, PBRM1, SLC48A1, USP24, ANKHD1, PTCH1, MPP7, GABRA3, RC3H2, VPS13A, RIF1, TRRAP, CHD7, PRKAR2A, NHLRC2, BDP1, YTHDC2, UBE3A, NAV2, MGA, ASAP2, MAGI3, BRWD1,
KANK1, IPO8, VPS13C, FMR1, ZKSCAN1, PRKD3, KIF1B, TGFBRAP1, CEACAMP8, ZNF594, ICE1, IGFL1P1, KDM3B, SLC25A13, KMT2C, GAD1, LL0XNC01-116E7.1, TRAK2, MKLN1, CRYBG3, CBS, SLC38A1, C1GALT1C1L, CASD1, FOXL2,
RB1CC1, ZNF644, PPP2R5E, SENP6, PIK3CA, MED14, SLC25A24P2, NFE2L3, ISM1, MAP7D2, ZMYM2, GPAA1P1, RAPGEF5, SSX19P, NR2C2, SMG1, REV1, ATR, HERC2, TPP2, DMTF1, NRIP1, SMC6, HNRNPLL, ZNF33A,
DAMA-236L13.19, OR7E19P, SPTB, TRIP12, MYO1D, NCBP1, ZFP62, OTULIN, RSF1, RP13-77O11.12, BRD10, GMPS, SHROOM2, HERC1, NCKAP1, FOXN3, SYNJ2BP, PRR18, SLC7A8, MLH3, NBAS, LMBR1, PGGT1B, LTN1, ROCK2,
PATJ, PARD3, ADGRA3, ARID1B, CHST13, BRWD3, PPP2R3A, JPH3, DIAPH2, FKTN, ZNF782, ANKIB1, SLC1A5, CEP350, LRRC37A4P, ADAM22, ZDHHC2, DCLK1, CALHM3, LRBA, RP11-118M12.2, ETV5, CEP70, TATDN2P2, MRGPRE
